Phenotype: sensitive to benzamidine
Species: Schizosaccharomyces pombe
Database: PomBase single-locus phenotype annotations
Description: A phenotype observed in the vegetative growth phase of the life cycle in which cells show increased sensitivity to benzamidine. Cells stop growing (and may die) at a concentration of benzamidine that allows wild type cells to grow.
Identifier: FYPO:0007921
Synonyms: sensitive to benzamidine during vegetative growth
Parent terms: is a increased sensitivity to chemical during vegetative growth

Genes whose perturbation gives this phenotype (325):
- spa1: spa1delta (deletion, cell growth assay) PMID:37787768
- SPOM_SPBPB2B2.14C: SPBPB2B2.14cdelta (deletion, cell growth assay) PMID:37787768
- svf1: svf1delta (deletion, cell growth assay) PMID:37787768
- arf6: arf6delta (deletion, cell growth assay) PMID:37787768
- vps4: vps4delta (deletion, cell growth assay) PMID:37787768
- rbd2: rbd2delta (deletion, cell growth assay) PMID:37787768
- spf38: spf38delta (deletion, cell growth assay) PMID:37787768
- ltv1: ltv1delta (deletion, cell growth assay) PMID:37787768
- ofd2: ofd2delta (deletion, cell growth assay) PMID:37787768
- rpn10: rpn10delta (deletion, cell growth assay) PMID:37787768
- lcf1: lcf1delta (deletion, cell growth assay) PMID:34984977
- rod1: rod1delta (deletion, cell growth assay) PMID:37787768
- dad3: dad3delta (deletion, cell growth assay) PMID:37787768
- dcw1: dcw1delta (deletion, cell growth assay) PMID:37787768
- ubi1: ubi1delta (deletion, cell growth assay) PMID:37787768
- SPOM_SPAC694.02: SPAC694.02delta (deletion, cell growth assay) PMID:37787768
- cgs2: cgs2delta (deletion, cell growth assay) PMID:37787768
- SPOM_SPCC24B10.18: SPCC24B10.18delta (deletion, cell growth assay) PMID:37787768
- SPOM_SPAC9G1.08C: phi1delta (deletion, cell growth assay) PMID:37787768
- adh1: adh1delta (deletion, cell growth assay) PMID:34984977
- rpl302: rpl302delta (deletion, cell growth assay) PMID:37787768
- rps403: rps403delta (deletion, cell growth assay) PMID:37787768
- mix17: mix17delta (deletion, cell growth assay) PMID:37787768
- mug111: mug111delta (deletion, cell growth assay) PMID:37787768
- SPOM_SPCC63.06: wdr89delta (deletion, cell growth assay) PMID:37787768
- sti1: sti1delta (deletion, cell growth assay) PMID:37787768
- pgl1: pgl1delta (deletion, cell growth assay) PMID:37787768
- rex4: rex4delta (deletion, cell growth assay) PMID:37787768
- hip4: hip4delta (deletion, cell growth assay) PMID:37787768
- SPOM_SPBC21C3.15C: SPBC21C3.15cdelta (deletion, cell growth assay) PMID:37787768
- ppk14: ppk14delta (deletion, cell growth assay) PMID:37787768
- rqt3: rqt3delta (deletion, cell growth assay) PMID:37787768
- tan1: tan1delta (deletion, cell growth assay) PMID:37787768
- rpa12: rpa12delta (deletion, cell growth assay) PMID:37787768
- ymr1: ymr1delta (deletion, cell growth assay) PMID:37787768
- ckk2 (calcium/calmodulin-dependent (CaMKK) protein kinase kinase Ckk2/Ppk34): ckk2delta (deletion, cell growth assay) PMID:37787768
- iss10: iss10delta (deletion, cell growth assay) PMID:37787768
- mrt4 (mRNA turnover and ribosome assembly protein Mrt4): mrt4delta (deletion, cell growth assay) PMID:37787768
- cbs2: cbs2delta (deletion, cell growth assay) PMID:37787768
- rpl3602: rpl3602delta (deletion, cell growth assay) PMID:37787768
- arg12: arg12delta (deletion, cell growth assay) PMID:37787768
- ogm4: ogm4delta (deletion, cell growth assay) PMID:37787768
- SPOM_SPAC27E2.12: SPAC27E2.12delta (deletion, cell growth assay) PMID:37787768
- dom34: dom34delta (deletion, cell growth assay) PMID:37787768
- tsc2: tsc2delta (deletion, cell growth assay) PMID:37787768
- zta1: zta1delta (deletion, cell growth assay) PMID:37787768
- dsc4: dsc4delta (deletion, cell growth assay) PMID:37787768
- pho2: pho2delta (deletion, cell growth assay) PMID:37787768
- SPOM_SPBC1198.03C: SPBC1198.03cdelta (deletion, cell growth assay) PMID:37787768
- rps1401: rps1401delta (deletion, cell growth assay) PMID:37787768
- rhs1: rhs1delta (deletion, cell growth assay) PMID:37787768
- pyp1: pyp1delta (deletion, cell growth assay) PMID:34984977; pyp1delta (deletion, cell growth assay) PMID:37787768
- git5: git5delta (deletion, cell growth assay) PMID:37787768
- rpl3202: rpl3202delta (deletion, cell growth assay) PMID:37787768
- ime4: ime4delta (deletion, cell growth assay) PMID:37787768
- elp5: elp5delta (deletion, cell growth assay) PMID:37787768
- SPOM_SPCPB16A4.06C: SPCPB16A4.06cdelta (deletion, cell growth assay) PMID:37787768
- SPOM_SPAC3A11.11C: SPAC3A11.11cdelta (deletion, cell growth assay) PMID:37787768
- ssr3: ssr3delta (deletion, cell growth assay) PMID:37787768
- SPOM_SPBC18E5.10: SPBC18E5.10delta (deletion, cell growth assay) PMID:37787768
- oga1: oga1delta (deletion, cell growth assay) PMID:37787768
- utp16: utp16delta (deletion, cell growth assay) PMID:37787768
- pdp1: pdp1delta (deletion, cell growth assay) PMID:37787768
- rad16: rad16delta (deletion, cell growth assay) PMID:37787768
- rqt4: rqt4delta (deletion, cell growth assay) PMID:37787768
- bdf2: bdf2delta (deletion, cell growth assay) PMID:37787768
- sus1 (SAGA complex deubiquitinating submodule subunit, TREX complex subunit Sus1): sus1delta (deletion, cell growth assay) PMID:37787768
- nup60: nup60delta (deletion, cell growth assay) PMID:37787768
- SPOM_SPAC57A10.07: SPAC57A10.07delta (deletion, cell growth assay) PMID:37787768
- mak3: mak3delta (deletion, cell growth assay) PMID:37787768
- pdr16: pdr16delta (deletion, cell growth assay) PMID:37787768
- ath1: ath1delta (deletion, cell growth assay) PMID:37787768
- cat1: cat1delta (deletion, cell growth assay) PMID:37787768
- pom1: pom1delta (deletion, cell growth assay) PMID:37787768
- gcn3: gcn3delta (deletion, cell growth assay) PMID:37787768
- pds5 (sister chromatid cohesion factor Pds5): pds5delta (deletion, cell growth assay) PMID:37787768
- rps1701: rps1701delta (deletion, cell growth assay) PMID:37787768
- toe1: toe1delta (deletion, cell growth assay) PMID:37787768
- SPOM_SPBC3H7.05C (uncharacterized protein): acn1delta (deletion, cell growth assay) PMID:37787768
- trm10 (tRNA m(1)G methyltransferase Trm10): trm10delta (deletion, cell growth assay) PMID:37787768
- elp6: elp6delta (deletion, cell growth assay) PMID:34984977
- duc1: duc1delta (deletion, cell growth assay) PMID:37787768
- spo20: spo20delta (deletion, cell growth assay) PMID:37787768
- mex67: mex67delta (deletion, cell growth assay) PMID:37787768
- SPOM_SPAC652.01: SPAC652.01delta (deletion, cell growth assay) PMID:34984977
- ptc2 (serine/threonine protein phosphatase PP2C catalytic subunit Ptc2): ptc2delta (deletion, cell growth assay) PMID:37787768
- mpn1: mpn1delta (deletion, cell growth assay) PMID:37787768
- smp4: smp4delta (deletion, cell growth assay) PMID:37787768
- wis2: wis2delta (deletion, cell growth assay) PMID:37787768
- stc1: stc1delta (deletion, cell growth assay) PMID:37787768
- dsc3 (protein dsc3): dsc3delta (deletion, cell growth assay) PMID:37787768
- irs4: irs4delta (deletion, cell growth assay) PMID:37787768
- cms1: cms1delta (deletion, cell growth assay) PMID:37787768
- ies4: ies4delta (deletion, cell growth assay) PMID:37787768
- ipk1: ipk1delta (deletion, cell growth assay) PMID:37787768
- cta3: cta3delta (deletion, cell growth assay) PMID:37787768
- exg1: exg1delta (deletion, cell growth assay) PMID:34984977
- leu1 (3-isopropylmalate dehydrogenase): leu1delta (deletion, cell growth assay) PMID:37787768
- clr4: clr4delta (deletion, cell growth assay) PMID:37787768
- csn5: csn5delta (deletion, cell growth assay) PMID:37787768
- hem14: hem14delta (deletion, cell growth assay) PMID:37787768
- SPOM_SPAP32A8.02: SPAP32A8.02delta (deletion, cell growth assay) PMID:37787768
- sck2: sck2delta (deletion, cell growth assay) PMID:37787768
- cdr1: cdr1delta (deletion, cell growth assay) PMID:37787768
- SPOM_SPCC1322.09: SPCC1322.09delta (deletion, cell growth assay) PMID:37787768
- rqt2: rqt2delta (deletion, cell growth assay) PMID:37787768
- rei1: rei1delta (deletion, cell growth assay) PMID:37787768
- est1: est1delta (deletion, cell growth assay) PMID:37787768
- nup37: nup37delta (deletion, cell growth assay) PMID:37787768
- cta4 (P-type calcium transport ATPase Cta4): cta4delta (deletion, cell growth assay) PMID:37787768
- SPOM_SPAPB17E12.14C: SPAPB17E12.14cdelta (deletion, cell growth assay) PMID:37787768
- bst1: bst1delta (deletion, cell growth assay) PMID:37787768
- rps101: rps101delta (deletion, cell growth assay) PMID:37787768
- atp2: atp2delta (deletion, cell growth assay) PMID:37787768
- rpl35A02: rpl35A02delta (deletion, cell growth assay) PMID:37787768
- eft202: eft202delta (deletion, cell growth assay) PMID:37787768
- rpl1002: rpl1002delta (deletion, cell growth assay) PMID:37787768
- wee1: wee1delta (deletion, cell viability assay) PMID:34984977
- sgo1: sgo1delta (deletion, cell growth assay) PMID:37787768
- rps1502: rps1502delta (deletion, cell growth assay) PMID:37787768
- SPOM_SPAP11E10.01: SPAP11E10.01delta (deletion, cell growth assay) PMID:37787768
- SPOM_SPBC713.07C: SPBC713.07cdelta (deletion, cell growth assay) PMID:37787768
- mbx1: mbx1delta (deletion, cell growth assay) PMID:37787768
- ubi2: ubi2delta (deletion, cell growth assay) PMID:37787768
- coq8: coq8delta (deletion, cell growth assay) PMID:37787768
- puf4: puf4delta (deletion, cell growth assay) PMID:37787768
- pxl1: pxl1delta (deletion, cell growth assay) PMID:37787768
- icl1: icl1delta (deletion, cell growth assay) PMID:37787768
- mfs1 (MFS family transmembrane transporter Mfs1): mfs1delta (deletion, cell growth assay) PMID:37787768
- prz1: prz1delta (deletion, cell growth assay) PMID:37787768
- SPOM_SPBC713.14C: SPBC713.14cdelta (deletion, cell growth assay) PMID:37787768
- rex1: rex1delta (deletion, cell growth assay) PMID:37787768
- tas3: tas3delta (deletion, cell growth assay) PMID:37787768
- SPOM_SPBC18E5.14C: SPBC18E5.14cdelta (deletion, cell growth assay) PMID:37787768
- SPOM_SPAC27F1.10: SPAC27F1.10delta (deletion, cell growth assay) PMID:37787768
- myh1: myh1delta (deletion, cell growth assay) PMID:37787768
- ctr4: ctr4delta (deletion, cell growth assay) PMID:37787768
- nop12: nop12delta (deletion, cell growth assay) PMID:37787768
- SPOM_SPAC17H9.06C: SPAC17H9.06cdelta (deletion, cell growth assay) PMID:37787768
- php2: php2delta (deletion, cell growth assay) PMID:34984977
- yta12 (m-AAA protease Yta12): yta12delta (deletion, cell growth assay) PMID:37787768
- cmc2: cmc1delta (deletion, cell growth assay) PMID:37787768
- itt1: itt1delta (deletion, cell growth assay) PMID:37787768
- exg3: exg3delta (deletion, cell growth assay) PMID:37787768
- ats1: ats1delta (deletion, cell growth assay) PMID:37787768
- efc25 (Ras guanine nucleotide exchange factor efc25): efc25delta (deletion, cell growth assay) PMID:37787768
- ecm33: ecm33delta (deletion, cell growth assay) PMID:37787768
- sre2: sre2delta (deletion, cell growth assay) PMID:37787768
- gpd1 (glycerol-3-phosphate dehydrogenase Gpd1): gpd1delta (deletion, cell growth assay) PMID:34984977
- gpa2: gpa2delta (deletion, cell growth assay) PMID:37787768
- svp26 (protein SVP26): svp26delta (deletion, cell growth assay) PMID:37787768
- SPOM_SPCC1442.11C: SPCC1442.11cdelta (deletion, cell growth assay) PMID:37787768
- hhf2: hhf2delta (deletion, cell growth assay) PMID:37787768
- rpl1201: rpl1201delta (deletion, cell growth assay) PMID:37787768
- agn1: agn1delta (deletion, cell growth assay) PMID:37787768
- SPOM_SPAC29B12.11C: SPAC29B12.11cdelta (deletion, cell growth assay) PMID:37787768
- sod2: sod2delta (deletion, cell growth assay) PMID:37787768
- myo1: myo1delta (deletion, cell growth assay) PMID:37787768
- gti1: gti1delta (deletion, cell growth assay) PMID:37787768
- rpl2301: rpl2301delta (deletion, cell growth assay) PMID:37787768
- mug161: mug161delta (deletion, cell growth assay) PMID:37787768
- wwm1: wwm1delta (deletion, cell growth assay) PMID:37787768
- rud3 (golgin protein Rud3): rud3delta (deletion, cell growth assay) PMID:37787768
- dnt1: dnt1delta (deletion, cell growth assay) PMID:37787768
- ski2 (Ski complex RNA helicase Ski2): ski2delta (deletion, cell growth assay) PMID:37787768
- kin1: kin1delta (deletion, cell growth assay) PMID:37787768
- spc19: spc19delta (deletion, cell growth assay) PMID:37787768
- dre4: dre4delta (deletion, cell growth assay) PMID:37787768
- rps1101: rps1101delta (deletion, cell growth assay) PMID:37787768
- nmd5: nmd5delta (deletion, cell growth assay) PMID:37787768
- rps1702 (40S ribosomal protein eS17): rps1702delta (deletion, cell growth assay) PMID:37787768
- elg1: elg1delta (deletion, cell growth assay) PMID:37787768
- SPOM_SPAC186.07C: SPAC186.07cdelta (deletion, cell growth assay) PMID:37787768
- yox1: yox1delta (deletion, cell growth assay) PMID:37787768
- med6: med6delta (deletion, cell growth assay) PMID:37787768
- scd2: scd2delta (deletion, cell growth assay) PMID:37787768
- erp5: erp5delta (deletion, cell growth assay) PMID:37787768
- cdm1: cdm1delta (deletion, cell growth assay) PMID:37787768
- mug8: mug8delta (deletion, cell growth assay) PMID:37787768
- kri1: kri1delta (deletion, cell growth assay) PMID:37787768
- prt1: prt1delta (deletion, cell growth assay) PMID:37787768
- pof15: pof15delta (deletion, cell growth assay) PMID:37787768
- SPOM_SPCC613.03: ssp120delta (deletion, cell growth assay) PMID:37787768
- arv1: arv1delta (deletion, cell growth assay) PMID:37787768
- SPOM_SPAC212.04C: SPAC212.04cdelta (deletion, cell growth assay) PMID:37787768
- ima1: ima1delta (deletion, cell growth assay) PMID:37787768
- gid8: gid8delta (deletion, cell growth assay) PMID:37787768
- inh1: inh1delta (deletion, cell growth assay) PMID:37787768
- SPOM_SPBC1703.13C: mir1delta (deletion, cell growth assay) PMID:37787768
- gsf2: gsf2delta (deletion, cell growth assay) PMID:37787768
- rlc1: rlc1delta (deletion, cell growth assay) PMID:37787768
- SPOM_SPAC922.06: SPAC922.06delta (deletion, cell growth assay) PMID:37787768
- cyk3: cyk3delta (deletion, cell growth assay) PMID:37787768
- apn2 (DNA-(apurinic or apyrimidinic site) lyase APN2): apn2delta (deletion, cell growth assay) PMID:37787768
- SPOM_SPBC685.08: SPBC685.08delta (deletion, cell growth assay) PMID:37787768
- mgr2: mgr2delta (deletion, cell growth assay) PMID:37787768
- frp1: frp1delta (deletion, cell growth assay) PMID:37787768
- clg1: clg1delta (deletion, cell growth assay) PMID:34984977; clg1delta (deletion, cell growth assay) PMID:37787768
- spn1: spn1delta (deletion, cell growth assay) PMID:37787768
- plb3 (lysophospholipase Plb3): plb3delta (deletion, cell growth assay) PMID:37787768
- ldb1: ldb1delta (deletion, cell growth assay) PMID:37787768
- dad2 (DASH complex subunit Dad2): dad2delta (deletion, cell growth assay) PMID:34984977
- rpl3002: rpl3002delta (deletion, cell growth assay) PMID:37787768
- trm11: trm11delta (deletion, cell growth assay) PMID:37787768
- ski3: ski3delta (deletion, cell growth assay) PMID:37787768
- bop1: bop1delta (deletion, cell growth assay) PMID:37787768
- fhl1: fhl1delta (deletion, cell growth assay) PMID:37787768
- SPOM_SPAC1F12.10C (NADPH-hemoprotein reductase): SPAC1F12.10cdelta (deletion, cell growth assay) PMID:37787768
- ctf18: ctf18delta (deletion, cell growth assay) PMID:37787768
- cti1: cti1delta (deletion, cell growth assay) PMID:37787768
- cid13: cid13delta (deletion, cell growth assay) PMID:37787768
- ckb2: ckb2delta (deletion, cell growth assay) PMID:37787768
- erp2 (COPII-coated vesicle-associated protein Erp2/3/4): erp2delta (deletion, cell growth assay) PMID:37787768
- SPOM_SPAPB2B4.06: SPAPB2B4.06delta (deletion, cell growth assay) PMID:37787768
- bcs1: bcs1delta (deletion, cell growth assay) PMID:37787768
- SPOM_SPAC27E2.11C (Schizosaccharomyces specific protein): SPAC27E2.11cdelta (deletion, cell growth assay) PMID:37787768
- rps402: rps402delta (deletion, cell growth assay) PMID:37787768
- cox6: cox6delta (deletion, cell growth assay) PMID:37787768
- put2: put2delta (deletion, cell growth assay) PMID:37787768
- ada2: ada2delta (deletion, cell growth assay) PMID:37787768
- lam2: lam2delta (deletion, cell growth assay) PMID:37787768
- atp7: atp7delta (deletion, cell growth assay) PMID:37787768
- knd1: knd1delta (deletion, cell growth assay) PMID:37787768
- rpl1101: rpl1101delta (deletion, cell growth assay) PMID:37787768
- pli1 (SUMO E3 ligase Pli1): pli1delta (deletion, cell growth assay) PMID:37787768
- cid12: cid12delta (deletion, cell growth assay) PMID:37787768
- SPOM_SPAC11D3.17: SPAC11D3.17delta (deletion, cell growth assay) PMID:37787768
- rga7: rga7delta (deletion, cell growth assay) PMID:37787768
- tcd1: tcd1delta (deletion, cell growth assay) PMID:37787768
- trm5: trm5delta (deletion, cell growth assay) PMID:37787768
- hob3: hob3delta (deletion, cell growth assay) PMID:37787768
- bis1: bis1delta (deletion, cell growth assay) PMID:37787768
- mrl1: mrl1delta (deletion, cell growth assay) PMID:37787768
- mag2: mag2delta (deletion, cell growth assay) PMID:37787768
- rps801: rps801delta (deletion, cell growth assay) PMID:37787768
- rcn1: rcn1delta (deletion, cell growth assay) PMID:37787768
- rox3: rox3delta (deletion, cell growth assay) PMID:37787768
- rps23 (40S ribosomal protein uS12): rps23delta (deletion, cell growth assay) PMID:37787768
- ght5: ght5delta (deletion, cell growth assay) PMID:37787768
- vac7: vac7delta (deletion, cell growth assay) PMID:37787768
- ccs1: ccs1delta (deletion, cell growth assay) PMID:37787768
- rpl4302: rpl4302delta (deletion, cell growth assay) PMID:37787768
- hrp1: hrp1delta (deletion, cell growth assay) PMID:37787768
- myp2: myp2delta (deletion, cell growth assay) PMID:37787768
- ubc6: ubc6delta (deletion, cell growth assay) PMID:37787768
- spn2: spn2delta (deletion, cell growth assay) PMID:37787768
- agl1: agl1delta (deletion, cell growth assay) PMID:37787768
- rec14: rec14delta (deletion, cell growth assay) PMID:37787768
- psk1: psk1delta (deletion, cell growth assay) PMID:37787768
- dfg502: dfg502delta (deletion, cell growth assay) PMID:37787768
- pmp31 (plasma membrane proteolipid Pmp31): pmp31delta (deletion, cell growth assay) PMID:37787768
- ubp14: ubp14delta (deletion, cell growth assay) PMID:37787768
- rpl2802 (60S ribosomal protein uL15): rpl2802delta (deletion, cell growth assay) PMID:37787768
- adn2 (transcription factor): adn2delta (deletion, cell growth assay) PMID:37787768
- erg28 (Erg28 protein): erg28delta (deletion, cell growth assay) PMID:37787768
- rps002: rps002delta (deletion, cell growth assay) PMID:37787768
- zip2: zip2delta (deletion, cell growth assay) PMID:37787768
- uro1: uro1delta (deletion, cell growth assay) PMID:37787768
- psg1 (protein psg1): psg1delta (deletion, cell growth assay) PMID:37787768
- rpl2702: rpl2702delta (deletion, cell growth assay) PMID:37787768
- rcd1: rcd1delta (deletion, cell growth assay) PMID:37787768
- spo5 (meiotic RNA-binding protein 1): spo5delta (deletion, cell growth assay) PMID:37787768
- rho4: rho4delta (deletion, cell growth assay) PMID:37787768
- imt3 (mannosyltransferase Imt3): imt3delta (deletion, cell growth assay) PMID:37787768
- kex1: kex1delta (deletion, cell growth assay) PMID:37787768
- SPOM_SPBC4.06: SPBC4.06delta (deletion, cell growth assay) PMID:37787768
- SPOM_SPBC1105.01: SPBC1105.01delta (deletion, cell growth assay) PMID:37787768
- for3: for3delta (deletion, cell growth assay) PMID:37787768
- gsk31: gsk31delta (deletion, cell growth assay) PMID:37787768
- SPOM_SPAC29E6.09: SPAC29E6.09delta (deletion, cell growth assay) PMID:37787768
- pan5 (2-dehydropantoate 2-reductase): pan5delta (deletion, cell growth assay) PMID:37787768
- aly3: aly3delta (deletion, cell growth assay) PMID:37787768
- sdg1: sdg1delta (deletion, cell growth assay) PMID:37787768
- rpl2102: rpl2102delta (deletion, cell growth assay) PMID:37787768
- mmt1: mmt1delta (deletion, cell growth assay) PMID:37787768
- mga2 (IPT/TIG ankyrin repeat-containing transcription regulator): mga2delta (deletion, cell growth assay) PMID:37787768
- atg4: atg4delta (deletion, cell growth assay) PMID:37787768
- fma1: fma1delta (deletion, cell growth assay) PMID:37787768
- rpl2001: rpl2001delta (deletion, cell growth assay) PMID:37787768
- pub1: pub1delta (deletion, cell growth assay) PMID:37787768
- psg2: psg2delta (deletion, cell growth assay) PMID:37787768
- sft1: sft1delta (deletion, cell growth assay) PMID:37787768
- apq12: apq12delta (deletion, cell growth assay) PMID:37787768
- SPOM_SPBC3E7.09: SPBC3E7.09delta (deletion, cell growth assay) PMID:37787768
- hpm1: hpm1delta (deletion, cell growth assay) PMID:37787768
- rpl2801: rpl2801delta (deletion, cell growth assay) PMID:37787768
- SPOM_SPAPB8E5.08: SPAPB8E5.08delta (deletion, cell growth assay) PMID:37787768
- shm1: shm1delta (deletion, cell growth assay) PMID:37787768
- SPOM_SPAC7D4.12C: SPAC7D4.12cdelta (deletion, cell growth assay) PMID:37787768
- pmp1: pmp1delta (deletion, cell growth assay) PMID:37787768
- SPOM_SPCC320.03: rgt1delta (deletion, cell growth assay) PMID:37787768
- gid5: gid5delta (deletion, cell growth assay) PMID:37787768
- rps2401: rps2401delta (deletion, cell growth assay) PMID:37787768
- tip1: tip1delta (deletion, cell growth assay) PMID:37787768
- tea1: tea1delta (deletion, cell growth assay) PMID:37787768
- SPOM_SPAC644.13C (Rab GTPase-binding protein): yip4delta (deletion, cell growth assay) PMID:37787768
- lys4: lys4delta (deletion, cell growth assay) PMID:37787768
- sif3: sif3delta (deletion, cell growth assay) PMID:37787768
- asl1: asl1delta (deletion, cell growth assay) PMID:37787768
- mod5: mod5delta (deletion, cell growth assay) PMID:37787768
- nrm1 (protein nrm1): nrm1delta (deletion, cell growth assay) PMID:37787768
- chl1: chl1delta (deletion, cell growth assay) PMID:37787768
- uch2: uch2delta (deletion, cell growth assay) PMID:37787768
- SPOM_SPAC8E11.05C: laa2delta (deletion, cell growth assay) PMID:37787768
- hst4: hst4delta (deletion, cell growth assay) PMID:37787768
- sep1: sep1delta (deletion, cell growth assay) PMID:37787768
- med13: med13delta (deletion, cell growth assay) PMID:37787768
- hht2: hht2delta (deletion, cell growth assay) PMID:37787768
- toe3: toe3delta (deletion, cell growth assay) PMID:37787768
- dak2: dak2delta (deletion, cell growth assay) PMID:37787768
- rpa34: rpa34delta (deletion, cell growth assay) PMID:37787768
- snf5: snf5delta (deletion, cell growth assay) PMID:37787768
- mug162: mug162delta (deletion, cell growth assay) PMID:37787768
- pdc1 (protein pdc1): pdc1delta (deletion, cell growth assay) PMID:37787768
- gap1: gap1delta (deletion, cell growth assay) PMID:37787768
- SPOM_SPAC823.09C: SPAC823.09cdelta (deletion, cell growth assay) PMID:37787768
- SPOM_SPCC794.15: SPCC794.15delta (deletion, cell growth assay) PMID:37787768
- tef101: tef101delta (deletion, cell growth assay) PMID:37787768
- ppr2: ppr2delta (deletion, cell growth assay) PMID:37787768
- pos5: pos5delta (deletion, cell growth assay) PMID:37787768
- SPOM_SPAC11D3.10: SPAC11D3.10delta (deletion, cell growth assay) PMID:37787768
- san1: san1delta (deletion, cell growth assay) PMID:37787768
- uga1: uga1delta (deletion, cell growth assay) PMID:37787768
- coq5: coq5delta (deletion, cell growth assay) PMID:37787768
- dsc1: dsc1delta (deletion, cell growth assay) PMID:37787768
